# PMC5596332-mmc3.xlsx-D L-Up-Unnamed 0

Organism: Homo sapiens
Source: Enrichr library Rummagene signatures
Set type: gene sets mined from supplementary tables of open-access papers
Resource: https://rummagene.com/

Labelled up (171):
A2M, ADIPOQ, ADORA3, AGER, AGT, AIMP1, AKT1, ANGPT2, ANXA1, APP, BACH2, BCL6, C3, C5, C5AR1, CAMP, CBX7, CCL11, CCL13, CCL2, CCL5, CCL8, CCN5, CD14, CD28,
CD38, CD40, CD40LG, CD44, CDKN2A, CEBPB, CHUK, CLEC7A, CREB1, CSF1, CSF2, CXCL12, DUSP1, ECSIT, EDN1, EGF, EGR1, EP300, ETS1, F2, FASLG, FGF2, FN1, FOS, FOXO1,
GFI1, GNAI3, HGF, HIF1A, HLX, HMGB1, HNF1B, HSP90B1, HSP90B2P, IFNAR1, IFNG, IGF1, IKBKB, IKBKG, IL10, IL15, IL17A, IL18, IL1A, IL1B, IL1RN, IL2, IL27, IL3, IL4,
IL5, IL6, IL6R, INSIG1, IRF6, ITGB1, JAK1, JUN, KDM5B, KITLG, KLF2, KLF4, KLF6, KLK5, KRAS, LCN2, LEP, MAP2K1, MAP2K4, MAP2K6, MAP3K14, MAP3K8, MAPK14, MAPK9, MET,
MIF, MITF, MMP2, MNDA, MYD88, NFE2L2, NFKB1, NLRP3, NOD2, NR3C1, OLR1, OSM, PF4, PF4V1, PGR, PLAU, PLG, PPIF, PRKCA, PTGER4, PTGS2, PYHIN1, RAC1, RAF1, RBPJ,
REL, RELA, RET, RICTOR, RNASE2, RNASE3, S100A8, S100A9, SAMSN1, SATB1, SELP, SELPLG, SMAD4, SMARCA4, SOCS1, SOCS3, SP1, SPP1, SRC, STAT3, STAT5A, STAT6, TAC1, TCF7L2, TET2,
TGFB1, TGFBR2, TICAM1, TLR2, TLR3, TLR4, TLR5, TLR7, TLR8, TLR9, TNF, TNFRSF1A, TNFSF11, TNFSF12, TNFSF12-TNFSF13, TP53, TRAF6, TREM1, VIP, WWTR1, XBP1

Study: PMC5596332
